Therapeutic Target Database, successful target

Drugs by highest clinical status
Approved: Nalbuphine (modulator); CHLOROXINE (inhibitor); Difelikefalin (agonist); Dezocine (antagonist); Nalfurafine hcl (inhibitor)
Phase 3: Asimadoline (agonist); JNJ 67953964
Phase 2/3: PHN-131 (agonist); CR-845 (agonist)
Phase 2: Apadoline (agonist); LY-2456302 (antagonist); Enadoline (agonist); CR-665 (agonist); Niravoline (modulator); BTRX-335140; A277; ORP-101; Carfentanil (agonist); TPM-1/Morphine (inhibitor)
Phase 1: PF-4455242 (modulator); BRL-52656 (agonist); AIKO-150 (inhibitor); MCP-201 (agonist); SALVINORIN A (inhibitor)
Withdrawn from market: CLIOQUINOL (inhibitor)
Discontinued in Phase 2: ADL 10-0101 (agonist); E-2078 (modulator); R-84760 (agonist); Dynorphin a (inhibitor)
Discontinued in Phase 1: VP004
Preclinical: GNTI (antagonist); LY-25582 (inhibitor)
Terminated: GR-94839 (modulator); KT-95 (modulator); Fedotozine (agonist); GR-89696 (modulator); SB-213698 (inhibitor)
Investigative: Salvinorin B fluoromethyl ether (inhibitor); GR-86014 (modulator); Salvinorin B 2-fluoroethoxymethyl ether (inhibitor); [U-13C]ascomycin (antagonist); Salvinorin B tetrahydropyran-2-yl ether (inhibitor); Nalorphine (agonist); 12-EPI-SALVINORIN A (inhibitor); ICI-204448 (modulator); BRL 52537 hydrochloride (agonist); 2-EPI-2-THIOSALVINORIN B (inhibitor); DEOXY SALVINORIN A (inhibitor); SALVINORIN B (inhibitor); 3-(1-benzylpiperidin-4-yloxy)benzamide (inhibitor); GR-45809 (modulator); Salvinorin B butoxymethyl ether (inhibitor); BRL 52974 (agonist); Salvinorin B ethoxymethyl ether (inhibitor); Drug 7684380 (antagonist); Morphinan Cyclic Imine analogue (inhibitor); N,N-dibenzyl[D-Pro-10]Dyn A-(1-11) (inhibitor); N-allyl[D-Pro-10]Dyn A-(1-11) (inhibitor); N-CPM[D-Pro-10]Dyn A-(1-11) (inhibitor); Salvinorin B benzyloxymethyl ether (inhibitor); Salvinorin B 2,2,2-trifluoroethoxymethyl ether (inhibitor); GR-91272 (modulator); GR-38414 (modulator); Salvinorin B 1-ethoxyethyl ether (inhibitor); Salvinorin B tert-butoxymethyl ether (inhibitor); Salvinorin B propoxymethyl ether (inhibitor); 2-EPI-2-THIOSALVINORIN A (inhibitor); SALVINICIN B (inhibitor); N,N-diallyl[D-Pro-10]Dyn A-(1-11) (inhibitor); Salvinorin B methoxymethyl ether (inhibitor); Salvinorin B methylthiomethyl ether (inhibitor); spiradoline (agonist); N-benzyl[D-Pro-10]Dyn A-(1-11) (inhibitor); N,N-diCPM[D-Pro-10]Dyn A-(1-11) (inhibitor); U50,488H (agonist); Nor-binaltorphimine dihydrochloride (antagonist); tifluadom (agonist); Salvinorin B 2-methoxyethoxymethyl ether (inhibitor); Salvinicin A (inhibitor); Salvinorin B 2-methoxy-2-propyl ether (inhibitor); Salvinorin B isopropoxymethyl ether (inhibitor); ANISOCOUMARIN H (inhibitor); 2-THIOSALVINORIN B (inhibitor); Salvinorin A (ester) (inhibitor); 2-Benzylaminomethyl-3-hydroxymorphinan (inhibitor); M6S (inhibitor); KETOCYCLAZOCINE (inhibitor); SPIROINDANYLOXYMORPHONE (inhibitor); NalBzOH (inhibitor); MCL-457 (inhibitor); 4-phenyl-4-[1H-imidazol-2-yl]-piperidine (inhibitor); C[L-Phe-D-pro-L-Tyr(OMe)-D-trp] (inhibitor); N-isobutylnoroxymorphone (inhibitor); KNT-63 (inhibitor); L-685,818 (antagonist); MK-1925 (inhibitor); C[L-Phe-D-pro-L-Phe-D-trp] (inhibitor)
Investigative: C[L-Ala-D-pro-L-Phe-D-trp] (inhibitor); Dynorphin(1-8) (inhibitor); ethyketazocine (agonist); C[L-Phe-D-pro-L-Tyr-D-trp] (inhibitor); KNT-62 (inhibitor); DM6S (inhibitor); MR-2034 (inhibitor); M3Pr6S (inhibitor); RTI-5989-25 (inhibitor); MR-1029 (inhibitor); MR-2266 (inhibitor); RTI-5989-23 (inhibitor); MR-1526 (inhibitor); 2-(2-methylquinolin-4-ylamino)-N-phenylacetamide (inhibitor); C[L-Tyr(OMe)-D-pro-L-Phe-D-trp] (inhibitor); C[L-Tyr-D-pro-L-Phe-D-trp] (inhibitor); ZYKLOPHIN (inhibitor); M3P6S (inhibitor); [3H]U69593 (agonist); M3A6S (inhibitor); M3IBu6S (inhibitor); Oxymorphone semicarbazone hydrochloride (inhibitor); 3-Methylthiofentanyl (agonist); (-)-cyclorphan (inhibitor); 5-(4-((phenethylamino)methyl)phenoxy)picolinamide (inhibitor); MCL-117 (inhibitor); 17-(Cyclopropylmethyl)-N-phenylmorphinan-3-amine (inhibitor); 1-benzhydryl-4-isopropylpiperidin-4-ol (inhibitor); BUTORPHAN (inhibitor); 1-benzhydryl-4-tert-butylpiperidin-4-ol (inhibitor); 8-carboxamidocyclazocine (inhibitor); quadazocine (antagonist); 17-methyl-4'-methyldihydromorphinone (inhibitor); MCL-443 (inhibitor); H-Cpa-Gly-Gly-Phe-Met-OH (inhibitor); MCL-450 (inhibitor); Dcp-c[D-Cys-Gly-Phe(pNO2)-D-Cys]NH2 (inhibitor); OXYMORPHINDOLE (inhibitor); MCL-458 (inhibitor); Naltrexone-6-alpha-ol (inhibitor); MCL-139 (inhibitor); Dmt-Pro-Dmt-Phe-NH2 (inhibitor); MCL-429 (inhibitor); naltriben (antagonist); Dmt-Pro-Phe-Phe-NH2 (inhibitor); CYCLORPHAN (inhibitor); MCL-145 (inhibitor); NORBINALTORPHIMINE (inhibitor); 3-(1-benzylpiperidin-4-yl)-5-chloro-1H-indole (inhibitor); Dmt-Pro-3,5Dmp-Phe-NH2 (inhibitor); [3H]diprenorphine (antagonist); 6beta-naltrexol HCl (inhibitor); MCL-153 (inhibitor); C[L-Phe-D-pro-L-Phe-L-trp] (inhibitor); Dmt-Pro-Mmp-Phe-NH2 (inhibitor); CYCLAZOCINE (inhibitor); MCL-433 (inhibitor); 4-phenyl-1-(1-phenylpropyl)piperidin-4-ol (inhibitor); NRP290 (agonist); M6G thiosaccharide analogue (inhibitor)
Investigative: MCL-434 (inhibitor); 4-phenyl-1-(1-phenylethyl)piperidin-4-ol (inhibitor); MCL-446 (inhibitor); H-Tyr-c[D-Allylgly-Gly-Phe-L-Allylgly]NH2 (inhibitor); MCL-435 (inhibitor); Trans-H-Tyr-c[D-AllylGly-Gly-Phe-D-Allylgly]-OH (inhibitor); 6-(Allyl-methyl-amino)-4,4-diphenyl-heptan-3-ol (inhibitor); MCL-182 (inhibitor); MCL-447 (inhibitor); 17-Methylmorphinan-3-yl 4-Iodophenyl Carbamate (inhibitor); N-Benzyl-17-(cyclopropylmethyl)morphinan-3-amine (inhibitor); MCL-183 (inhibitor); Deprotected cogener of M6G (inhibitor); MCL-144 (inhibitor); MCL-428 (inhibitor); MCL-448 (inhibitor); [Dcp1]Dyn A(1-11)-NH2 (inhibitor); SN-23 (inhibitor); 6-desoxonaltrexone (inhibitor); 1-benzhydryl-4-(pyridin-2-yl)piperidin-4-ol (inhibitor); 4-(4-((phenethylamino)methyl)phenoxy)benzamide (inhibitor); Dmt-Pro-Imp-Phe-NH2 (inhibitor); 14-O-phenylpropylnaltrexone (inhibitor); MC-CAM (inhibitor); MCL-432 (inhibitor); DAMGO (inhibitor); DPDPE (inhibitor); MCL-147 (inhibitor); 6-(4-(3-(benzylamino)propyl)phenoxy)nicotinamide (inhibitor); dynorphin B (agonist); 4-(p-Tolyl)spiro[chromene-2,4'-piperidine] (inhibitor); H-Cdp-Gly-Gly-Phe-Leu-OH (inhibitor); Dimepheptanol (inhibitor); H-Tyr-c[D-Allylgly-Gly-Phe-D-Allylgly]NH2 (inhibitor); 6-(4-((phenethylamino)methyl)phenoxy)nicotinamide (inhibitor); C[L-mTyr-D-pro-L-Phe-D-trp] (inhibitor); PHENAZOCINE (inhibitor); 1-benzhydryl-4-(4-propylphenyl)piperidin-4-ol (inhibitor); MCL-445 (inhibitor); MCL-449 (inhibitor); N-(17-Methylmorphinan-3-yl)-N'-phenylurea (inhibitor); MCL-431 (inhibitor); Dmt-Pro-Tmp-Phe-NH2 (inhibitor); Dhp-c[D-Cys-Gly-Phe(pNO2)-D-Cys]NH2 (inhibitor); MCL-149 (inhibitor); LOFENTANIL (inhibitor); H-Tyr-Gly-Gly-Phe-Met-NH2 (inhibitor); ELAEOCARPENINE (inhibitor); 4-Phenylspiro[chromene-2,4'-piperidine] (inhibitor); Beta-endorphin (antagonist); MCL-451 (inhibitor); normorphine (agonist); 6-(4-(2-(benzylamino)ethyl)phenoxy)nicotinamide (inhibitor); Diprenorphine (antagonist); 2-Hydroxymethyl-3-hydroxymorphinan (inhibitor); N-Benzyl-17-(cyclobutylmethyl)morphinan-3-amine (inhibitor); MCL-154 (inhibitor); H-Tyr-c[D-Allylgly-Gly-Phe-D-Allylgly]-OH (inhibitor); HERKINORIN (inhibitor); ENDOMORPHIN-1 (inhibitor)
Investigative: Clocinnamox (inhibitor); Cis-H-Tyr-c[D-AllylGly-Gly-Phe-D-Allylgly]-OH (inhibitor); 1-benzhydryl-4-(benzyloxy)-4-phenylpiperidine (inhibitor); H-Cdp-ala-Gly-Phe-leu-OH (inhibitor); Bis-((-)-N-propargylmorphinan-3-yl) sebacoylate (inhibitor); ethylketocyclazocine (agonist); 3-desoxy-3-carboxamidonaltrexone (inhibitor); Dmt-Pro-Emp-Phe-NH2 (inhibitor); METAZOCINE (inhibitor); SN-28 (inhibitor); ETONITAZENE (inhibitor); H-Cpa-Gly-Gly-Phe-Met-NH2 (inhibitor); SN-11 (inhibitor); Benzyl derivative of M6G (inhibitor); HTyr-Gly-Gly-Phe-Leu-Arg-Arg-lle-Arg-Pro-LysNH2 (inhibitor); 17-(Cyclobutylmethyl)-N-phenylmorphinan-3-amine (inhibitor); MCL-444 (inhibitor); H-Tyr-c[D-Cys-Gly-Phe-D-Cys]NH2 (inhibitor); Dmt-Pro-Dmp-Phe-NH2 (inhibitor); H-Tyr-c[D-Cys-Gly-Phe-L-Cys]NH2 (inhibitor); N-(4-Iodophenyl)-N'-(17-methylmorphinan-3-yl)urea (inhibitor); 1-benzhydryl-4-(4-ethylphenyl)piperidin-4-ol (inhibitor); RTI-5989-31 (inhibitor); 6-(4-((benzylamino)methyl)phenoxy)nicotinamide (inhibitor); [Leu5]enkephalin (inhibitor); C[L-Phe-D-pro-L-mTyr-D-trp] (inhibitor); 3-Methylfentanyl (agonist); ENDOMORPHIN 2 (inhibitor); 4-phenyl-1-(1-phenylbutyl)piperidin-4-ol (inhibitor); 1-(dio-tolylmethyl)-4-phenylpiperidin-4-ol (inhibitor); 4-(Spiro[chromene-2,4'-piperidine]-4-yl)phenol (inhibitor); 1-benzhydryl-4-ethoxy-4-phenylpiperidine (inhibitor); 8-azabicyclo[3.2.1]octan-3-yloxy-benzamide (inhibitor); 1-benzhydryl-4-butylpiperidin-4-ol (inhibitor); 4-phenyl-1-(1-phenylheptyl)piperidin-4-ol (inhibitor); 1-benzhydryl-4-(3-methoxyphenyl)piperidin-4-ol (inhibitor); 1-benzhydryl-4-phenylpiperidin-4-ol (inhibitor); 1-benzhydryl-4-p-tolylpiperidin-4-ol (inhibitor); 1-benzhydryl-4-(4-bromophenyl)piperidin-4-ol (inhibitor); 1-benzhydryl-4-hexylpiperidin-4-ol (inhibitor); 1-benzhydryl-4-(3-phenylpropyl)piperidin-4-ol (inhibitor); 1-benzhydryl-4-cyclohexylpiperidin-4-ol (inhibitor); 1-benzhydryl-4-o-tolylpiperidin-4-ol (inhibitor); 4-phenyl-1-(phenyl(o-tolyl)methyl)piperidin-4-ol (inhibitor); 1-benzhydryl-4-(3-fluorophenyl)piperidin-4-ol (inhibitor); 1-(1,2-diphenylethyl)-4-phenylpiperidin-4-ol (inhibitor); Dihydromorphine (agonist); 1-benzhydryl-4-(thiophen-2-yl)piperidin-4-ol (inhibitor); O-DESMETHYL TRAMADOL (inhibitor); 1-benzhydryl-4-(4-methoxyphenyl)piperidin-4-ol (inhibitor); 4-phenyl-1-(phenyl(m-tolyl)methyl)piperidin-4-ol (inhibitor); 1-benzhydryl-4-m-tolylpiperidin-4-ol (inhibitor); 1-benzhydryl-4-(2-fluorophenyl)piperidin-4-ol (inhibitor); 4-phenyl-1-(1-phenylhexyl)piperidin-4-ol (inhibitor); 4-phenyl-1-(1-phenylpentyl)piperidin-4-ol (inhibitor); 1-benzhydryl-4-methoxy-4-phenylpiperidine (inhibitor); 1-benzhydryl-4-(4-fluorophenyl)piperidin-4-ol (inhibitor); 1-(2-ethoxy-1-phenylethyl)-4-phenylpiperidin-4-ol (inhibitor); 1-benzhydryl-4-(2-methoxyphenyl)piperidin-4-ol (inhibitor); 1-benzhydryl-4-(4-chlorophenyl)piperidin-4-ol (inhibitor)
Investigative: 1-benzhydryl-4-phenyl-4-propoxypiperidine (inhibitor); 4-phenyl-1-(phenyl(p-tolyl)methyl)piperidin-4-ol (inhibitor); 1-benzhydryl-4-(furan-2-yl)piperidin-4-ol (inhibitor); 1-benzhydryl-4-benzylpiperidin-4-ol (inhibitor); ICI-199441 (inhibitor); FALCARINDIOL (inhibitor); 4-(Spiro[chromene-2,4'-piperidine]-4-yl)benzamide (inhibitor)

Function: Functions as receptor for various synthetic opioids and for the psychoactive diterpene salvinorin A. Ligand binding causes a conformation change that triggers signaling via guanine nucleotide-binding proteins (G proteins) and modulates the activity of down-stream effectors, such as adenylate cyclase. Signaling leads to the inhibition of adenylate cyclase activity. Inhibits neurotransmitter release by reducing calcium ion currents and increasing potassium ion conductance. Plays a role in the perception of pain. Plays a role in mediating reduced physical activity upon treatment with synthetic opioids. Plays a role in the regulation of salivation in response to synthetic opioids. May play a role in arousal and regulation of autonomic and neuroendocrine functions. G-protein coupled opioid receptor that functions as receptor for endogenous alpha-neoendorphins and dynorphins, but has low affinity for beta-endorphins.
Class: GPCR rhodopsin
Synonyms: OPRK; Kappa-type opioid receptor; Kappa opioid receptor; KOR-1; KOR; K-OR-1
Gene: OPRK1
Target: Opioid receptor kappa (OPRK1)
